Organism: Mus musculus (genes given as human orthologs)
Source: Harmonizome dataset MPO Gene-Phenotype Associations
Set type: phenotype
Association: gene-phenotype associations from phenotyping studies of knockout mice
Measurement: association by various assays depending on phenotype

Genes (51):
BATF, BHLHE40, BHLHE41, C3AR1, CARD11, CD1D, CD247, CD274, CD83, CD8A, CD8B, CISH, CLEC6A, DOCK2, GADD45B, GADD45G, ICOSLG, IFNGR2, IL13, IL17RA, IL2, IL21R, IL23R, IL27, IL4,
IRF4, LCK, MAP4K3, MAPK8, MAPK9, NCKAP1L, PCSK1, PGAP3, PRKCQ, PTGER1, REL, RFTN1, RSAD2, SASH3, SEMA4A, SIT1, SMAD3, STAT4, STAT6, TBX21, TOX, TSLP, UNC93B1, VAV1, ZBTB7B,
ZNF335

Set: abnormal cd4-positive t cell differentiation
atypical production of or inability to produce the subset of T lymphocytes that carry the CD4 marker, recognize intravesicular peptides bound to MHC class-II molecules, and turn on antibody production (Mammalian Phenotype Ontology, MP_0008076)
Link: http://www.informatics.jax.org/searches/Phat.cgi?id=MP:0008076
